# normal arginine import

Organism: Schizosaccharomyces pombe
Source: PomBase single-locus phenotype annotations

A cellular process phenotype observed in the vegetative growth phase of the life cycle in which L-arginine import into the cell is normal (i.e. indistinguishable from wild type).

Genes whose perturbation gives this phenotype (1):
- pho1 (extracellular acid phosphatase Pho1): pho1-118 (unknown, Enzyme assay data) PMID:3447747

Identifier: FYPO:0001056
Synonyms: normal arginine import during vegetative growth; normal arginine import into cell; normal L-arginine import; normal L-arginine import across plasma membrane; normal L-arginine uptake
Parent terms: is a normal transport
